GO term: negative regulation of polynucleotide adenylyltransferase activity
Species: Bos taurus
Database: Gene Ontology annotations
Description: Any process that stops, prevents or reduces the frequency, rate or extent of polynucleotide adenylyltransferase activity.
Identifier: GO:1904246
Synonyms: down regulation of adenosine triphosphate:ribonucleic acid adenylyltransferase activity; down regulation of AMP polynucleotidylexotransferase activity; down regulation of ATP-polynucleotide adenylyltransferase activity; down regulation of ATP:polynucleotide adenylyltransferase activity; down regulation of ATP:polynucleotidylexotransferase activity; down regulation of NTP polymerase activity
Parent terms: is a negative regulation of catalytic activity; is a regulation of transferase activity
Aspect: biological process
Evidence codes: ISS sequence or structural similarity

Genes annotated directly (1):
- ZFP36 (ZFP36 ring finger protein): involved in, ISS
